GO term: manganese ion binding
Species: Bos taurus
Database: Gene Ontology annotations
Description: Binding to a manganese ion (Mn).
Identifier: GO:0030145
Synonyms: manganese binding; Mn binding
Parent terms: is a transition metal ion binding
Aspect: molecular function
Evidence codes: IBA biological aspect of ancestor; IDA direct assay; IEA electronic annotation; ISS sequence or structural similarity

Genes annotated directly (15):
- ATP2C1 (ATPase secretory pathway Ca2+ transporting 1): enables, ISS
- B4GALT1 (beta-1,4-galactosyltransferase 1): enables, ISS; IEA
- GALNT1 (polypeptide N-acetylgalactosaminyltransferase 1): enables, IDA PMID:3082881; IEA
- IMPA1 (inositol monophosphatase 1): enables, IDA PMID:9462881
- NUDT16 (nudix hydrolase 16): enables, IEA; ISS
- NUDT3 (nudix hydrolase 3): enables, ISS; IEA
- PAPOLA (poly(A) polymerase alpha): enables, IDA PMID:15328606
- PCK1 (phosphoenolpyruvate carboxykinase 1): enables, IEA; IBA
- PCK2 (phosphoenolpyruvate carboxykinase 2, mitochondrial): enables, IBA; IEA
- POMGNT1 (protein O-linked mannose N-acetylglucosaminyltransferase 1 (beta 1,2-)): enables, IEA; ISS
- PRIMPOL (primase and DNA directed polymerase): enables, ISS
- SOD2 (superoxide dismutase 2): enables, IBA; ISS
- TDP2 (tyrosyl-DNA phosphodiesterase 2): enables, ISS; IEA
- XPNPEP1 (X-prolyl aminopeptidase 1): enables, ISS
- XYLT2 (xylosyltransferase 2): enables, IEA; ISS

Genes annotated directly: enables, IEA (34):
A0AAA9T4D8, ABL1, ABL2, DCP2, DYRK2, EXD2, F6QK68, GALNT2, GALNT3, GYG1, HMGCL, LAP3, LARGE1, ME1, MGAT1, MGAT2, MGAT5, MGAT5B, MRE11, MTPAP, NPEPL1, NUDT7, PEPD, PPEF1, PPEF2,
PPM1A, PPM1B, PPM1N, PRKACA, SMG6, TSSK3, WRN, XPNPEP3, XXYLT1

Genes annotated directly: enables, IBA (4):
- FEN1 (flap structure-specific endonuclease 1)
- ARG1 (arginase 1)
- ADPRM (ADP-ribose/CDP-alcohol diphosphatase, manganese dependent)
- ARG2 (arginase 2)
